CCNT2
Homo sapiens, miEAA, miRTarBase mature

microRNAs (81):
hsa-miR-16-5p, hsa-miR-302b-5p, hsa-miR-200b-3p, hsa-miR-19a-3p, hsa-miR-22-5p, hsa-miR-585-5p, hsa-miR-548a-3p, hsa-miR-3927-3p, hsa-miR-6871-3p, hsa-miR-19a-5p, hsa-miR-423-3p, hsa-miR-6073, hsa-miR-302d-5p, hsa-miR-500a-3p, hsa-miR-7852-3p, hsa-miR-95-5p, hsa-let-7i-5p, hsa-miR-4280, hsa-miR-4650-3p, hsa-miR-4500, hsa-miR-196a-5p, hsa-miR-3674, hsa-miR-548f-3p, hsa-let-7b-5p, hsa-miR-200c-3p,
hsa-miR-429, hsa-miR-5692a, hsa-miR-548e-3p, hsa-miR-15b-5p, hsa-miR-1827, hsa-miR-2116-5p, hsa-miR-22-3p, hsa-miR-5680, hsa-miR-98-5p, hsa-miR-4282, hsa-miR-29c-3p, hsa-let-7d-5p, hsa-miR-548ar-3p, hsa-miR-5682, hsa-miR-877-5p, hsa-miR-29a-3p, hsa-miR-4762-5p, hsa-miR-19b-3p, hsa-let-7c-5p, hsa-miR-4458, hsa-miR-548az-3p, hsa-miR-507, hsa-miR-3668, hsa-miR-484, hsa-let-7g-5p,
hsa-miR-4272, hsa-miR-1304-5p, hsa-miR-3671, hsa-miR-607, hsa-miR-155-5p, hsa-miR-450b-5p, hsa-miR-204-5p, hsa-miR-4790-3p, hsa-miR-142-3p, hsa-miR-6831-5p, hsa-miR-6884-3p, hsa-let-7a-5p, hsa-miR-4682, hsa-miR-19b-2-5p, hsa-miR-27a-3p, hsa-miR-7-5p, hsa-miR-6804-3p, hsa-miR-19b-1-5p, hsa-miR-195-5p, hsa-let-7e-5p, hsa-miR-6077, hsa-miR-557, hsa-miR-29b-3p, hsa-miR-15a-5p, hsa-miR-3680-3p,
hsa-miR-27b-3p, hsa-miR-4699-5p, hsa-miR-3163, hsa-miR-4677-5p, hsa-let-7f-5p, hsa-miR-6765-5p
